Organism: Danio rerio
Source: Alliance of Genome Resources curated wild-type expression
Aspect: zebrafish anatomy

Genes expressed here (7):
- mmp13a.1 (matrix metallopeptidase 13a, tandem duplicate 1): (Pharyngula:Prim-5, RNA in situ) PMID:23714367
- ncf1 (neutrophil cytosolic factor 1): (Pharyngula:Prim-5, RNA in situ) PMID:23714367
- npsn (nephrosin): (Pharyngula:Prim-5, RNA in situ) PMID:23714367
- lyz (lysozyme): (Larval:Protruding-mouth, RNA in situ) PMID:21421851; (Larval:Day 4, RNA in situ) PMID:21421851; 1 more
- lcp1 (lymphocyte cytosolic protein 1 (L-plastin)): (Pharyngula:Prim-5, RNA in situ) PMID:21901140; (Pharyngula:Prim-5, RNA in situ) PMID:23714367
- mpx (myeloid-specific peroxidase): (Pharyngula:Prim-5, RNA in situ) PMID:23714367
- runx1 (RUNX family transcription factor 1): (Pharyngula:Prim-5, RNA in situ) PMID:23714367

Further genes annotated to more specific terms (15):
cd22, cebp1, cfp, coro1a, cybb, dram1, hvcn1, jak3, lta4h, mfap4.1, mmp9, pycard, rac2, spi1b, srgn

Structure: myeloid leukocyte
A cell of the monocyte, granulocyte, or mast cell lineage.
Identifier: ZFA:0009326
Synonyms: myeloid leukocytes
Parent terms: is a leukocyte; is a myeloid cell
Child terms with annotated genes: granulocyte (19)
